Organism: Homo sapiens
Source: miEAA, miRTarBase mature

microRNAs (28):
- hsa-miR-1180-5p
- hsa-miR-1825
- hsa-miR-18b-3p
- hsa-miR-199a-5p
- hsa-miR-199b-5p
- hsa-miR-203a-5p
- hsa-miR-204-5p
- hsa-miR-211-5p
- hsa-miR-2116-5p
- hsa-miR-22-5p
- hsa-miR-3157-3p
- hsa-miR-3180-5p
- hsa-miR-335-5p
- hsa-miR-371b-3p
- hsa-miR-4286
- hsa-miR-4313
- hsa-miR-4677-5p
- hsa-miR-4771
- hsa-miR-526b-5p
- hsa-miR-539-5p
- hsa-miR-552-5p
- hsa-miR-580-3p
- hsa-miR-642a-5p
- hsa-miR-648
- hsa-miR-660-5p
- hsa-miR-6832-3p
- hsa-miR-7108-3p
- hsa-miR-7114-3p

microRNA set: XRRA1
